trehalose-phosphatase activity
Aspergillus nidulans FGSC A4, Gene Ontology annotations

Catalysis of the reaction: alpha,alpha-trehalose 6-phosphate + H2O = alpha,alpha-trehalose + phosphate.

Identifier: GO:0004805
Synonyms: trehalose phosphatase activity
Parent terms: is a sugar-phosphatase activity
Aspect: molecular function
Evidence codes: IBA biological aspect of ancestor; IEA electronic annotation; ISA sequence alignment

Genes annotated directly (2):
- ANIA_10533 (putative alpha,alpha-trehalose phosphate synthase subunit TPS3): enables, IEA
- orlA (putative alpha,alpha-trehalose-phosphate synthase subunit Tps2): enables, IBA; IEA; ISA PMID:8809779
